Organism: Homo sapiens
Source: ChEA3 tissue library, endocrine glands
Content: genes co-expressed with the factor in samples of this tissue

Co-expressed genes (300):
ST8SIA3, HSD3BP1, PPP1R17, SORCS3, HSD3BP2, CHGB, FNDC9, MRAP2, RP1-20N18.4, LRRTM3, NKAIN1, HSD3B2, SLC18A1, SEZ6L, AC000041.10, HSD3B1, RIT2, PON1, RP11-411G2.1, ALPL, HAO2, INSM1, CHRNA3, MUC13, SHISA7,
KNCN, CNTN1, ABCB1, SLC38A11, CYP19A1, GNG3, CACNG3, SCG2, ELOVL5, SLC47A1, SLC6A2, HOXC10, PPFIA2, CES5A, QPCT, MS4A8, TEX26, APCS, ATP4A, NPBWR2, AADAC, KCNN2, PENK, CYP11B2, COL6A4P1,
SLC1A4, HAND1, CCDC177, ADGRA1, NGB, NSG2, DBH, PAK5, RAB3C, CAPN9, DGKK, MGST1, FAM163B, CTD-2007N20.1, FADS2, CLVS2, SKAP1, ZNF275, SYT4, PHOX2B, SLC10A4, AQP2, PIRT, RUNDC3B, CACNA1E,
ANTXR1, KCNK9, SLC46A1, SLC51B, C11orf86, EPB41L1, IGHV3-36, CREBL2, VAT1L, FADS1, ETNPPL, EVX1, CRP, PNMT, UMODL1, HNRNPA1P9, CDHR1, ADCYAP1R1, GHSR, FABP6, PDE6H, AKR1B1, PTCD2P2, TBX20, KIF16B,
SFRP5, GRAMD1B, KLF14, RP11-708J19.3, FICD, GRID2, KCNMB2, ALDH3A2, ALAS1, RP11-537H15.4, KCNK3, CYP11B1, MOXD1, JAZF1, RAET1G, KCNH5, AS3MT, RGN, DDC, DNER, ST3GAL4, MAPK4, RP11-240E2.2, FAM9A, HOXA10,
RP11-415I12.2, MYZAP, SLC23A2, RP11-727A23.8, RBBP7, IGHV1-58, ZNF185, CYP21A2, FAM25A, PHYHIP, STAR, SLC4A10, CNTNAP5, TPBGL, GKN1, OXR1, NPTX2, GSTA3, SYN1, SH3BP5, HOXC8, TAFA1, S100G, STEAP4, FEV,
ALAD, C1RL, EPHX1, MRAS, PABPC1L2B, FNDC4, HOXB6, LRIT2, CYP17A1, NHERF1, ROBO1, CALY, IGHV7-27, SDS, ABCB4, MTCO1P39, DDR2, RP11-1113L8.2, SCGB1D2, ARSF, PDE8A, VSTM2A, GRIA2, IFIT1, HSD17B12,
S1PR3, ARHGEF3, DOCK8, GNS, KCNJ9, GAPDHP74, SYT6, ALKAL2, PLBD2, APLN, HAND2, GALNT8, GABRQ, PALMD, CALR4P, GCH1, FBXL7, RGS2, HOXA13, ELAVL4, SYNPO, PHOX2A, C14orf132, HMGB3P10, RAB30,
GSTA1, TPP1, RGS7BP, C2CD2, AGTR1, SEPTIN6, MC2R, PID1, NEFH, HMGCS1, HSPA9, RP11-485B17.10, CTC-471J1.10, HS6ST3, HSPD1, CYB5B, SERPINA5, STMN4, CPLX2, OSBP, NAP1L5, PDXP, PLCXD3, HOXA9, SNN,
VIP, LSP1, PPP1R1B, NEFM, COG3, AQP7P3, ARFGAP3, ACVR1C, SPTSSA, PROKR1, MTND1P14, ZNF280A, DYNLL2, KCNJ5, PLB1, PRPF8, NSG1, NCAM2, CYP21A1P, ASB4, MTSS1, CCDC69, RIMS2, ERGIC1, NGEF,
MCFD2, CASP5, PRKACA, CELA1, FAM222A, COBLL1, NCBP2L, GOLM1, NXPH1, PDE4DIPP1, ZNF616, ACSS2, TH, GNAO1, SLC16A2, CYYR1, DGKG, NTSR2, IGHV3-43, VTN, EPHA8, ACADSB, GCOM1, REPS2, CYP11A1,
HGF, TSHZ2, PLAAT5, FRMD5, ATP2B3, PORCN, AC090954.5, KLHL4, HMGB3P31, AC026369.1, FDX1, PRIMA1, ADGRF5P2, KCNQ1, RORA, SCARB1, CRYBA2, FBLN5, HOXB2, ATP2B4, FAM135B, ADGRV1, SQLE, INTS4P1, CHCHD4P2

Transcription factor: NEUROD4 (neuronal differentiation 4)
